Gene list: DCLK2 human kinase ARCHS4 coexpression
Species: Homo sapiens
Database: Enrichr library ARCHS4 Kinases Coexp
Set type: genes whose expression correlates most with the named gene across public RNA-seq samples
Resource: http://amp.pharm.mssm.edu/archs4

Genes (299):
GDI1, MAPK4, ZDHHC22, KLC1, RAB6B, ADGRB2, POU3F3, OLIG2, KIF1A, TUBB2A, MARCKSL1, PTN, SCD5, FEZ1, PIP4K2B, B3GAT1, TTYH1, CSRNP3, SCN3A, SBK1, COL20A1, ADAM22, ROBO1, SEZ6L, KIF5C,
PTPRA, ADCYAP1R1, B4GALNT4, DTX3, NDRG4, TSPYL4, PCDHGC3, ZIC1, APBB1, PHYHIPL, SHC2, NTM, CTIF, MAPK8IP2, PBX1, RUFY3, SLIT1, FAM131B, TMEFF1, HEY1, GPM6B, CDH20, RTN4, GNAO1, ZMIZ1,
MEGF8, NRXN2, MAGED4B, NKAIN4, DOCK3, ZCCHC24, SHISA7, NOVA1, TRIM2, NDFIP1, FXYD6, GPRIN1, NCAN, GFAP, KCNQ2, KAZN, UCHL1, BMERB1, EBF3, NTRK2, PSD2, MAPT, SEPTIN5, SYT11, SCAMP5,
GRIK5, NTRK3, BCAN, SLC22A17, PTPRD, SRGAP3, PMP2, CSPG5, GRIK3, ATCAY, FAM168A, TCAF1, DIRAS1, POU3F2, ENO2, TTBK1, CLSTN1, RP3-403A15.5, APC2, SPARCL1, ARHGAP21, DUSP8, SLAIN1, GRIK4, PDZD4,
FYN, LIFR, ZNF532, GPRC5B, NMNAT2, DTNA, ITSN1, CADM4, PTPRS, BASP1, ARNT2, PFN2, TMEM59L, KCNJ10, DPYSL4, ARHGEF4, OLFM2, ASPNAT, PNMA2, ARHGEF7, SCN3B, LRRC4B, SRCIN1, NRCAM, GPR17,
PNMA1, KIF1B, FAM181B, STMN3, GNG2, CDK5R1, STOX2, TUBA1A, SEPTIN3, GDF1, RAP2A, NPAS3, RNF146, TMEM178B, DCHS1, LHFPL3, MAPK10, NLGN3, PCDHGB7, PALM, DIPK1C, MMD2, RND2, NREP, AGAP1,
ENC1, B4GAT1, NLGN2, ADGRB3, CLIP3, ADGRG1, TNIK, QKI, GRIA2, APP, C1QL1, ASTN1, AUTS2, WASF3, MIR9-1HG, DPYSL3, NSG2, TUB, EPHB1, LINGO1, GPR37L1, KIF21A, KIDINS220, DSCAML1, CELF3,
PEG10, MATCAP1, GABBR1, MTSS2, SCRN1, LHFPL4, ANK2, CHL1, ELAVL3, ARHGAP33, ADGRB1, VANGL2, LY6H, ATP1A2, PXDNL, ATP1B2, APLP1, AGPAT4, ELMOD1, MAPK8IP1, SMOC1, PRRT2, INA, GRIA1, LSAMP,
JAM2, NDRG2, SPTAN1, NFASC, KBTBD11, ABAT, LMTK3, GAP43, RGMA, ABI2, TMOD2, PCSK1N, OLIG1, REEP2, CLIP2, ATP9A, NCAM1, PCDH10, PRR36, MYEF2, CACNG7, NYAP1, DYNC1LI2, CDH4, SORCS3,
GPR173, NACAD, SMARCD3, ASIC4, CRMP1, BRSK2, TRIM67, TUBB2B, DAAM2, DCLK1, PIANP, CORO2B, PPFIA2, PCDHGB6, MAP2, IRX1, ADCY8, BRSK1, SDC3, LRIG1, JPH4, CACNG4, NES, KIF3C, PAFAH1B1,
BAALC, DLG4, CADM2, TUBB3, SV2A, NEO1, SHC3, TTC3, ZNF853, MAP4K4, WSCD1, CNTFR, APBA1, SEMA5B, ADCY1, SOX8, RTN3, LRP4, ADGRL3, TRIM9, IL17D, CERS1, KIF21B, PLXNA2, FZD3,
ADGRL1, PCDHGC4, TSPAN11, TNR, C14orf132, STMN4, DDR1, PLXNB3, GALNT13, DPYSL5, FAM219A, CHST1, FJX1, KALRN, CELSR2, APBA2, THRA, TRIB2, PODXL2, CADM3, DNER, CTNNA2, CELSR3, KIAA1549L
